Gene set: increased memory t cell number
Species: Mus musculus (genes given as human orthologs)
Database: Harmonizome dataset MPO Gene-Phenotype Associations
Description: increase in the number of distinctly differentiated long-lived T cells that have the phenotype CD45RO-positive and CD127-positive (Mammalian Phenotype Ontology, MP_0008049)
Link: http://www.informatics.jax.org/searches/Phat.cgi?id=MP:0008049
Set type: phenotype
Association: gene-phenotype associations from phenotyping studies of knockout mice
Measurement: association by various assays depending on phenotype

Genes (37):
ZAP70 PRKCH NFKBIA PTPRC ZC3H12A RIGI DCK SGMS1 E2F2 SYK CXCR2 LAT2 RASSF5 TNFSF12 NFIL3 SYTL1 IL20RB STK17B TESPA1 IL2RA GRAP2 WDTC1 BACH2 CDKN1A IRF2
LAIR1 ITK RASGRP1 NFKBIB PTPN22 TNFSF13 DEF6 MAN2A1 FBXO7 THEMIS UNC93B1 LAT
